Organism: Mus musculus
Source: Gene Ontology annotations
Aspect: biological process
Evidence codes: IBA biological aspect of ancestor

Genes annotated directly (1):
- Tk1 (thymidine kinase 1): involved in, IBA

GO term: dTMP salvage
Any process which produces dTMP, deoxyribosylthymine monophosphate (2'-deoxyribosylthymine 5'-phosphate) without de novo synthesis.
Identifier: GO:0036198
Parent terms: is a dTMP biosynthetic process; is a pyrimidine deoxyribonucleotide salvage
